Acanthamoeba Keratitis
Homo sapiens, Harmonizome dataset DisGeNET Gene-Disease Associations

Link: https://www.disgenet.org/browser/0/1/0/C0000880
Set type: disease
Association: gene-disease associations curated from genetic association studies
Measurement: genetic association by data aggregation from genome-wide association and other genetic association studies

Genes (13):
- TLR2 (toll like receptor 2)
- FN1 (fibronectin 1)
- DEFB103A (defensin beta 103A)
- IL22 (interleukin 22)
- DEFB109B (defensin beta 109B)
- CXCL2 (C-X-C motif chemokine ligand 2)
- DEFB103B (defensin beta 103B)
- BAK1 (BCL2 antagonist/killer 1)
- CXCL8 (C-X-C motif chemokine ligand 8)
- IL10 (interleukin 10)
- TLR4 (toll like receptor 4)
- TNC (tenascin C)
- ARSA (arylsulfatase A)
